Organism: Mus musculus (genes given as human orthologs)
Source: Harmonizome dataset Allen Brain Atlas Adult Mouse Brain Tissue Gene Expression Profiles
Set type: tissue
Association: gene-tissue associations by differential expression of gene across tissues
Measurement: gene expression by in situ hybridization

High expression (533):
SLC11A1, TRIM65, RGS16, PTGER3, BCL2L13, DPY19L2, GPR12, TSPAN14, IRAG1, RAMP3, ZNF804A, TAFA4, BOK, ADARB1, DGKI, MB21D2, DCAKD, TMPRSS3, C16orf96, MECP2, CHRNB2, FAM110B, NT5DC3, TMEM131, HAGH,
PDP1, PALM2AKAP2, ABCA9, SYT9, NADK2, KDM3B, ACTL9, PPP2R5D, TLCD4, ADARB2, GABRA4, REEP2, PCP4, KCNC2, NFKB1, TP63, TDP1, NECAP2, SPON1, PRDM6, TTC19, EXTL3, SCUBE2, IFT57, RANBP6,
CTNND1, GNGT2, MEGF9, ELMO1, PRKG2, PRKCD, GALNT17, CACNA1C, MYH13, GGT7, NSMF, BOD1L1, OLR1, LY6D, LHFPL6, LRRTM1, MLF2, SYNJ2, NGRN, NSMCE4A, MED17, CLMN, ZMYND19, SLC35E2B, STAG2,
SOCS6, CYP46A1, PTPN3, SAFB2, CHRNA4, CLVS2, SLC24A2, PRC1, RNF112, RCC2, SLITRK3, RAB37, PLEKHG1, KCTD21, FABP4, CCDC136, PTPN4, NSMCE2, DIXDC1, GLRX2, GBA2, ATXN7L2, RORA, KLRG2, DCTN2,
MYO5A, LRTM2, SLCO1B3, CYP2C9, USF1, GRM1, ADGRA1, AGFG1, VPS13C, EML3, EPHA2, IL1RAP, RHOB, TIAM1, NTNG1, NUP37, GABRD, ADGRF5, PLCB4, AFAP1, ZDHHC22, CACNB2, SECISBP2L, ADAMTS15, ZMAT4,
DRD3, DCLK2, NUP85, SHISAL1, ZCCHC7, MYO5C, USP13, GJC1, VASH2, REV1, KLHL11, CHML, SACK1G, GABBR2, SPTLC2, ADAMTS19, ARSJ, SCN2B, SHANK3, ARL5C, DHX35, TFEB, PDCD1, UCHL1, SORBS1,
TAB2, DLST, OR52B4, SPOCK3, KRT18, ERO1B, MAP3K21, FAM20C, LRRN2, ABHD12B, PRDM15, LEF1, PEAK1, C1orf159, EML1, BMERB1, GDPD5, SH3D19, CDYL, PDZD8, GRID2IP, ACOT13, SLC44A2, TENT4B, MICAL2,
FNIP2, RRP9, SASH1, TNNT1, WAC, CD47, HDAC1, FNDC4, SAMD5, MYO1B, DDX41, TARDBP, ZFAT, RPGR, YBEY, EIF3A, SYT7, RRAS, FRYL, METTL8, C11orf87, DHX33, GSS, NCAPD3, SLC25A37,
TBC1D22A, SENP8, RBPJL, TEKT5, RASGEF1B, CACNA1G, RHOU, C8orf76, MRPL3, SBF1, SHC3, TNFRSF25, RAB4A, GLMN, POR, SCAI, UBE2U, UBALD2, EHBP1, STRBP, TCF7L2, GFRA4, RXRG, WNK2, ADAMDEC1,
GCKR, STX5, KCNJ9, NFE2L3, NCBP3, TCF7L1, OSBPL5, PDS5A, NR3C1, AMOTL1, KDM4C, DDAH1, NDUFS4, TIMMDC1, MCU, SPICE1, ANKRD34C, GCDH, CACNG5, TSG101, GTSF1, CWH43, SLC12A8, EHD1, AKAP10,
STAG3, PRSS27, NDUFA10, MTMR7, ZNF235, PLEC, BPIFB3, SLC25A21, IRAK1BP1, TSPAN33, LRRC7, NIN, XYLT2, CDKL5, MRPS28, SLC24A3, ABHD13, NUDT13, MRPS9, TANC1, SETD3, TRIT1, RGS8, IGF1R, NRIP3,
INPP5A, CERS6, RHOBTB3, RELL1, IYD, TNC, RGS7, ITM2B, TXK, RCSD1, TTF2, NARF, ENAH, SLC29A1, NSUN7, UNC5C, TTC5, RTTN, SLC66A2, MGST3, C1QL2, SNX15, SLC44A5, SIAH1, MRPL49,
PKP2, ZC4H2, GTF2IRD1, ARHGEF2, ESYT2, BCL2L14, NLRP2, CHFR, TNFRSF11A, IGSF23, CYP7B1, BZW1, VPS50, WRAP73, ZKSCAN3, ERBIN, VAC14, CWC27, OPN3, UFL1, SFTPD, TAF2, SHISA9, PHKA2, ATXN1,
KDELR1, GCFC2, LRRTM4, TSKS, CEND1, ARL3, CNKSR3, KLHL22, CHST2, SENP1, PTPRJ, EPHA8, NFAM1, IL9R, FLNB, SEPTIN10, BCL7A, FBXO9, CRYBG1, RIMS3, KLC3, BCOR, IL15RA, SIRT7, ANGPTL2,
METTL5, RNF220, HLF, TEX26, VANGL1, ARCN1, ENDOU, DLGAP4, GDF11, NOPCHAP1, ZNF665, WFDC9, CDAN1, ITGA7, UBE2D1, TUBB2A, BCCIP, WDR91, CTSF, SLC25A51, PSTPIP1, COX7A1, OAZ3, NGF, RELCH,
IER3, OCIAD2, KMT5A, PHIP, TBP, MEX3C, PCCB, RBM48, CRLF1, TCEAL7, TMEM258, FYN, NRL, FBXO21, KLHL32, AEBP2, CAPN10, AKAP13, KITLG, LMNTD2, TXNRD1, DEPDC5, SULT6B1, TTC13, NELL1,
SLITRK6, MTERF1, ANXA6, PKD2, KYNU, ARV1, VIRMA, VIPR2, CLPX, MORN5, DUSP12, HMG20A, NHERF1, NPB, MRPL51, SACK1C, GBE1, MEF2A, CPLX1, NCAPH, FHDC1, TSGA13, GPR4, DAGLA, SDK2,
RGS7BP, POLR1F, HSPH1, ZMYND8, MARCHF9, NDUFS3, DLX4, GABRB2, NEK1, CCBE1, EPHA7, DNAAF19, OGFRL1, TCP11L2, EDEM2, MIF4GD, CIITA, FRAS1, DGAT2, HEXIM1, PHACTR4, NOL9, CAVIN4, NXT2, C1QTNF12,
SPTAN1, NME6, KBTBD2, NUDT3, EFNA4, TRMT10B, RAP1GAP, RIMOC1, PCDHB8, UBR7, F2R, ADNP2, BTBD2, RNF169, DMRTA1, ORC2, TGFBR3, RGP1, DNAI1, TSSK1B, KCNQ3, SNX29, AVPI1, FAM161B, FAR2,
SIPA1L3, LSM11, POLR1E, RDH16, DHX32, IRS2, SYDE1, IFITM5, TRADD, PROX1, OR9Q1, CGAS, TMEM150A, RASL10A, PIAS2, ZSWIM4, ERC1, STOML3, PAXX, CDC42SE1, ARL14EP, INPP4B, RAD54L2, DUSP19, DAPK1,
SETD7, MLLT3, EZH1, GATA5, PRKCH, ATP2A2, TDO2, CRMP1, ARSA, MED25, LCT, ADAM11, ACAD11, ANAPC1, SLC26A3, MADD, SKIC2, RASL11A, KCNU1, DSP, SPATS1, HPX, ZNF266, TIPARP, ANAPC7,
TPGS1, L1CAM, FOXO1, TRIM11, FABP1, FEZ2, GALNT9, MRGBP

Low expression (337):
HOXA6, LAIR1, SLC47A1, IFIT1, COX4I2, SYCE1, FOSL1, CBLC, SLC44A4, MKRN1, UTRN, CNR1, ARHGAP26, RHBDF1, RPAP1, ESYT3, ERAP1, GREB1L, DDIT4L, PARM1, BOC, ERP29, CCDC83, GOLGA7B, SLC37A1,
CRIPTO, CROCC, CLDN6, COL6A1, STOM, TRIQK, LOC100132146, CMTM7, XKR8, NYNRIN, INSL5, RGS10, EPB41L1, C1orf115, SRGAP3, VANGL2, IDO1, SNX5, UBL4A, FAM124B, GNPDA2, PIGV, STX1B, WASHC1, DNAAF6,
NTN1, DNASE2, FOSL2, TAP2, FGF6, TMEM117, PIK3C2A, LOC81691, ACTR3, ZSWIM3, SLAMF9, COL5A2, AGRP, PID1, NPFF, POLH, CLEC1B, FRG1, GAD2, FGF19, NDUFAF2, TRAPPC3L, MAN1A1, RPN1, REX1BD,
SHCBP1L, SCG3, ALDH1L2, STXBP5L, RHOQ, CTSS, GNG13, ZNF474, CLEC12A, MOB3B, RIDA, PLET1, RFXANK, SLC5A11, DBT, IDS, CCNB2, FANCD2OS, SUPT6H, GBP2, CD96, FOXD1, BMP2K, C12orf60, CADM1,
GARIN5A, SYNC, DNAJB12, DRC10, SSH2, PDIA3, ABCB4, COA4, TINAGL1, RHBDL3, SCPEP1, SLC7A5, NSUN6, SERPINI1, GUCY1A1, GAD1, PGRMC2, PMCH, ZNF518A, CPA1, KLHDC8B, CD84, TERB1, PEX11B, KCNT1,
S100A10, CD300LF, LRIT1, TADA2A, TFF3, C12orf71, RAPGEF4, AKR1B1, SLC25A31, CHMP2A, PKIG, AOX1, PCSK9, SLC32A1, GPR85, ELOC, IQSEC3, NEGR1, GALNT1, BMP8A, C1GALT1, STAC2, ANKFN1, CDH18, MMP11,
ELOVL2, DSC3, TCHHL1, AMPD1, UGT3A1, CSK, ZNF780A, CYTIP, HSPB2, ARHGDIG, URGCP, SEMA3A, TMEM53, ASB9, DTNBP1, ERBB4, MLC1, SLC9B2, RADIL, CDKN1A, MASP2, KCNIP1, SNRPD2, GTF2A2, MEST,
ULBP1, SLC35D1, CMIP, TMED4, SLC51A, PLAAT5, EID2B, ISY1-RAB43, PRPF38B, FDFT1, DLG1, CD5L, BLTP3A, ORMDL3, PAX9, CCR8, SFRP1, TNPO1, ITFG1, PKD1L2, VAT1L, PRELP, GMFB, AKR1C3, GMDS,
B4GALT6, OMG, PNRC2, EPGN, RTEL1, PIERCE1, TMCC2, LHX4, IMPA2, CMC2, YIF1A, TRIM66, ZDHHC19, USP18, TTC16, MAP2K1, EDDM3B, RIMKLB, KIF23, CCN4, ZG16, LGALS1, ARL5A, GPR176, CLDN9,
ARHGAP33, SLC33A1, GABRA6, BCR, FER1L5, XCR1, FXYD6, PHC2, CD79A, LCTL, LIFR, ANXA4, DOK1, A4GALT, COL6A2, ADGRL2, IQCB1, PPP1R9A, HOXD8, PCSK1N, TEX36, FNDC11, PIGF, TNFSF15, ADAMTSL5,
C12orf43, TCFL5, PKD1L3, NAT8, TMEM97, AURKC, PIERCE2, FOXB1, ING5, COQ4, TTLL3, TGIF2LX, ZNF879, PGRMC1, NSMCE1, SCAMP3, ARHGAP30, CD200R1, PCGF1, LRRC66, RUBCNL, LILRB3, HCN1, ANGPT1, ABHD14A,
SERP1, TSHZ2, ZBP1, RAI14, C10orf71, ABHD11, TMEM121, ACTL6B, VIT, CXCL10, SH2D1B, LYPD4, ANKRD28, PPP2R1B, SYTL5, SBNO1, ADRA2C, EPX, SLC27A2, CRH, G6PC3, RBMX2, FILIP1, KCNV2, STRA13,
WNT16, CYP7A1, ACE, EPS8L3, THTPA, TENT5D, DLX2, DDX3X, LRRC34, CEP68, IGFBP6, ADAM33, AKAP7, MAGEB5, SLC26A6, YBX2, FHL1, ABCC6, TSN, TGFB1I1, DCBLD1, PROK2, USB1, ZNF623, UBL5,
CCL1, GNG11, S100A8, PRXL2B, NLRP3, RPS2, BMPR2, MIF, BTK, KDM5D, ENPP2, LIMS1

Set: Lateral group of the dorsal thalamus
